GOMF_GALANIN_RECEPTOR_ACTIVITY
Homo sapiens, MSigDB 2026.2.Hs, GO molecular function

galanin receptor activity

Exact source: GO:0004966

Members (9):
GAL, GALR3, RXFP3, CYSLTR2, RXFP4, CYSLTR1, MCHR2, GALR1, GALR2
